# Childhood Atypical Teratoid/Rhabdoid Tumor

Organism: Homo sapiens
Source: Harmonizome dataset DisGeNET Gene-Disease Associations
Set type: disease
Association: gene-disease associations curated from genetic association studies
Measurement: genetic association by data aggregation from genome-wide association and other genetic association studies

Genes (24):
- CCND1 (cyclin D1)
- PRDM16 (PR/SET domain 16)
- MYC (MYC proto-oncogene, bHLH transcription factor)
- SMARCA4 (SWI/SNF related BAF chromatin remodeling complex subunit ATPase 4)
- TLE1 (TLE family member 1, transcriptional corepressor)
- RHD (Rh blood group D antigen)
- IGF1 (insulin like growth factor 1)
- SPP1 (secreted phosphoprotein 1)
- CD99 (CD99 molecule (Xg blood group))
- TYR (tyrosinase)
- TEAD4 (TEA domain transcription factor 4)
- FBXW11 (F-box and WD repeat domain containing 11)
- LIN28B (lin-28 RNA binding posttranscriptional regulator B)
- PID1 (phosphotyrosine interaction domain containing 1)
- LIN28A (lin-28 RNA binding posttranscriptional regulator A)
- PLK1 (polo like kinase 1)
- EZH2 (enhancer of zeste 2 polycomb repressive complex 2 subunit)
- SHH (sonic hedgehog signaling molecule)
- BRAF (B-Raf proto-oncogene, serine/threonine kinase)
- HMGA2 (high mobility group AT-hook 2)
- SMARCB1 (SWI/SNF related BAF chromatin remodeling complex subunit B1)
- PROM1 (prominin 1)
- TBX5 (T-box transcription factor 5)
- EWSR1 (EWS RNA binding protein 1)

Link: https://www.disgenet.org/browser/0/1/0/C2347613
